# mmu-miR-3081-3p

Organism: Mus musculus
Source: DIANA-TarBase v9

Targets supported by HITS-CLIP (1):
Rps6ka1
